Organism: Homo sapiens
Source: Harmonizome dataset PFOCR Pathway Figure Associations 2024
Set type: pathway
Association: protein-pathway associations extracted from figures in published literature
Measurement: association by literature curation

Genes (8):
ATM JUN MDM2 CHEK2 TP53 IK TP73 BRCA1

Gene set: PMC3069839__F5
Regulation of Atm pathway genes after Rif-Phen-MCT (Pathway Figure Optical Character Recognition, )
Study: PMC3069839
Link: https://pfocr.wikipathways.org/figures/PMC3069839__F5.html
